# LINC02459

Organism: Homo sapiens
Source: Enrichr library lncHUB lncRNA Co-Expression
Set type: genes whose expression correlates most with the named gene across public RNA-seq samples
Resource: https://amp.pharm.mssm.edu/lnchub/

Genes (100):
- ACSBG2 (acyl-CoA synthetase bubblegum family member 2)
- ACTL7A (actin like 7A)
- ACTL7B (actin like 7B)
- ACTL9 (actin like 9)
- ACTRT2 (actin related protein T2)
- ADAM30 (ADAM metallopeptidase domain 30)
- ANKRD7 (ankyrin repeat domain 7)
- BOD1L2 (biorientation of chromosomes in cell division 1 like 2)
- BPIFA3 (BPI fold containing family A member 3)
- C10orf53 (chromosome 10 open reading frame 53)
- C10orf62 (chromosome 10 open reading frame 62)
- C16orf78 (chromosome 16 open reading frame 78)
- C16orf82 (chromosome 16 open reading frame 82)
- C20orf173 (chromosome 20 open reading frame 173)
- CCDC42 (coiled-coil domain containing 42)
- CCDC70 (coiled-coil domain containing 70)
- CCT8L2 (chaperonin containing TCP1 subunit 8 like 2)
- CETN1 (centrin 1)
- CIMIP4 (ciliary microtubule inner protein 4)
- CMTM2 (CKLF like MARVEL transmembrane domain containing 2)
- CYLC2 (cylicin 2)
- DEFB116 (defensin beta 116)
- FAM236C (family with sequence similarity 236 member C)
- FAM24A (family with sequence similarity 24 member A)
- FAM47B (family with sequence similarity 47 member B)
- FSCB (fibrous sheath CABYR binding protein)
- GARIN3 (golgi associated RAB2 interactor family member 3)
- GFRA4 (GDNF family receptor alpha 4)
- GK2 (glycerol kinase 2)
- H1-7 (H1.7 linker histone)
- HMGB4 (high mobility group box 4)
- IGFBP6 (insulin like growth factor binding protein 6)
- IQCF2 (IQ motif containing F2)
- IQCF3 (IQ motif containing F3)
- IRGC (immunity related GTPase cinema)
- ISG15 (ISG15 ubiquitin like modifier)
- ISG20 (interferon stimulated exonuclease gene 20)
- ITLN1 (intelectin 1)
- ITLN2 (intelectin 2)
- KIF2B (kinesin family member 2B)
- KRTAP6-3 (keratin associated protein 6-3)
- LELP1 (late cornified envelope like proline rich 1)
- METTL25 (methyltransferase like 25)
- OCA2 (OCA2 melanosomal transmembrane protein)
- ODF1 (outer dense fiber of sperm tails 1)
- OR10J5 (olfactory receptor family 10 subfamily J member 5)
- OR10Z1 (olfactory receptor family 10 subfamily Z member 1)
- OR1A2 (olfactory receptor family 1 subfamily A member 2)
- OR4C46 (olfactory receptor family 4 subfamily C member 46)
- OR51V1 (olfactory receptor family 51 subfamily V member 1)
- OR52A1 (olfactory receptor family 52 subfamily A member 1)
- OR52B2 (olfactory receptor family 52 subfamily B member 2)
- OR5B17 (olfactory receptor family 5 subfamily B member 17)
- OR5D13 (olfactory receptor family 5 subfamily D member 13)
- OR5D16 (olfactory receptor family 5 subfamily D member 16)
- OR6C65 (olfactory receptor family 6 subfamily C member 65)
- OR6C75 (olfactory receptor family 6 subfamily C member 75)
- OR6Q1 (olfactory receptor family 6 subfamily Q member 1)
- OR8H1 (olfactory receptor family 8 subfamily H member 1)
- OR8H2 (olfactory receptor family 8 subfamily H member 2)
- OR9I1 (olfactory receptor family 9 subfamily I member 1)
- P3R3URF (PIK3R3 upstream open reading frame)
- PDHA2 (pyruvate dehydrogenase E1 subunit alpha 2)
- PGK2 (phosphoglycerate kinase 2)
- PHF7 (PHD finger protein 7)
- POM121L12 (POM121 transmembrane nucleoporin like 12)
- PPP3R2 (protein phosphatase 3 regulatory subunit B, beta)
- PRKACG (protein kinase cAMP-activated catalytic subunit gamma)
- PRM1 (protamine 1)
- PRM2 (protamine 2)
- PRM3 (protamine 3)
- PRR30 (proline rich 30)
- SCGB1C1 (secretoglobin family 1C member 1)
- SCGB1C2 (secretoglobin family 1C member 2)
- SCP2D1 (SCP2 sterol binding domain containing 1)
- SEPTIN12 (septin 12)
- SLC36A3 (solute carrier family 36 member 3)
- SPATA3 (spermatogenesis associated 3)
- SPEM1 (spermatid maturation 1)
- SPEM2 (SPEM family member 2)
- SPPL2C (signal peptide peptidase like 2C)
- SSMEM1 (serine rich single-pass membrane protein 1)
- SUN5 (Sad1 and UNC84 domain containing 5)
- TAS2R7 (taste 2 receptor member 7)
- TEX29 (testis expressed 29)
- TEX38 (testis expressed 38)
- TEX44 (testis expressed 44)
- TEX51 (testis expressed 51)
- TEX53 (testis expressed 53)
- TMCO5A (transmembrane and coiled-coil domains 5A)
- TNP2 (transition protein 2)
- TPD52L3 (TPD52 like 3)
- TSKS (testis specific serine kinase substrate)
- TSSK1B (testis specific serine kinase 1B)
- UBQLN3 (ubiquilin 3)
- ZCCHC13 (zinc finger CCHC-type containing 13)
- ZIM3 (zinc finger imprinted 3)
- ZNF593 (zinc finger protein 593)
- ZNRF4 (zinc and ring finger 4)
- ZPBP (zona pellucida binding protein)
